Organism: Rattus norvegicus
Source: miEAA, GO Annotations indirect mature

microRNAs (1):
rno-miR-133a-5p

microRNA set: spindle pole centrosome (GO:0031616)
